GO0005758 mitochondrial intermembrane space
Rattus norvegicus, miEAA, miRWalk GO mature

microRNAs (6):
rno-miR-290, rno-miR-322-5p, rno-miR-15b-5p, rno-miR-195-5p, rno-miR-214-3p, rno-miR-16-5p
